muscle cell of abdominal 6 dorsal acute muscle 2
Drosophila melanogaster, FlyBase phenotype annotations (phenotypic class, or the anatomical structure affected)

Any muscle cell (FBbt:00005074) that is part of some abdominal 6 dorsal acute muscle 2 (FBbt:00058673).

Identifier: FBbt:00000866
Synonyms: A6 DA2 cell
Parent terms: is a muscle cell of A1-7 dorsal acute muscle 2; is a abdominal 6 dorsal acute muscle cell; part of abdominal 6 dorsal acute muscle 2

Genes whose perturbation gives this phenotype (1):
- numb (numb): numb<unspecified> PMID:9739121
